Organism: Mus musculus (genes given as human orthologs)
Source: Harmonizome dataset MPO Gene-Phenotype Associations
Set type: phenotype
Association: gene-phenotype associations from phenotyping studies of knockout mice
Measurement: association by various assays depending on phenotype

Genes (15):
- ALDH1A2 (aldehyde dehydrogenase 1 family member A2)
- BMP10 (bone morphogenetic protein 10)
- FGFR2 (fibroblast growth factor receptor 2)
- FOXP1 (forkhead box P1)
- GATA4 (GATA binding protein 4)
- HHEX (hematopoietically expressed homeobox)
- HSPG2 (heparan sulfate proteoglycan 2)
- PKD1 (polycystin 1, transient receptor potential channel interacting)
- RXRA (retinoid X receptor alpha)
- SOX4 (SRY-box transcription factor 4)
- SSR1 (signal sequence receptor subunit 1)
- TBX1 (T-box transcription factor 1)
- TBX2 (T-box transcription factor 2)
- TLL1 (tolloid like 1)
- VCAN (versican)

Gene list: abnormal conotruncus morphology
any structural anomaly of the distal portion of the bulbus cordis that will give rise to the conus cordis, which will give rise to the outflow regions of the ventricles, and the truncus arteriosus which will be divided into proximal ends of the ascending aorta and pulmonary trunk (Mammalian Phenotype Ontology, MP_0010583)
Link: http://www.informatics.jax.org/searches/Phat.cgi?id=MP:0010583
